Organism: Homo sapiens
Source: Harmonizome dataset GeneRIF Biological Term Annotations
Set type: biological term
Association: gene-biological term associations from literature-supported statements describing functions of genes
Measurement: association by literature curation

Genes (252):
ABCA1, ABCA3, ACE, ACLY, ADIPOR2, ADRB1, ADRB2, AKT1, AMOT, AMOTL2, APAF1, APH1A, APH1B, APOA1, APOBEC3A, APOE, APP, AR, ATP13A2, ATRIP, AURKB, AXL, B2M, BAX, BBC3,
BCAR1, BCL6, BMP4, BRCA1, BTBD10, CA9, CAPN2, CASP3, CASP7, CASP8, CBFB, CCL23, CD27, CD63, CD70, CDC45, CDH1, CDK8, CDKN1A, CDKN2A, CEBPE, CHD1, CHL1, CHRM1, CHRNA5,
CHRNB4, CLDN7, CLEC7A, CNR2, COL4A1, COL4A2, CREB1, CRP, CRYAB, CSK, CTCF, CTNNA3, CTNNB1, CXCL9, DCX, DDIT3, DDIT4, DHCR7, DRAM1, E2F1, EGFR, EGR2, EIF3C, EIF5A, ELMOD3,
ELN, ENG, EPOR, ERBB2, ERCC1, EREG, ESPL1, ESR1, EZH2, FBLN1, FBXL19, FCGR2A, FGF23, FLG, FOXA2, GATA1, GC, GDNF, GFER, GFRA1, GNG11, HMGA2, HMGB1, HMGB2, HMOX1,
HNRNPK, HOXA9, HSPA1A, HTR2A, HTRA2, IFIH1, IFNA1, IFNB1, IL12B, IL17A, IL1B, IL4, ITGAV, ITGB1, ITGB2, ITGB3, JAK2, JUN, KL, KLF9, LATS1, LATS2, LCAT, LOX, LOXL1,
LY96, MAP2K4, MAP3K11, MAPK14, MAPK8, MAPT, MAVS, MBD3, MCM10, MCM2, MCM7, MDM2, MEFV, MERTK, MET, MFN1, MIR1258, MIR182, MIR214, MIR27A, MMD2, MMP1, MMP14, MMP2, MSMP,
MTA1, MTOR, MUC1, MYC, MYO9A, NDRG1, NDUFA13, NEWENTRY, NFE2L2, NFKB1, NOTCH1, NR4A2, P2RX7, PARP1, PBX3, PDE6G, PEBP1, PI3, PIK3CG, PIN1, PKM, POU5F1, PPARG, PPIA, PRDX1,
PRKAA1, PRKDC, PRNP, PRSS22, PSEN1, PSIP1, PTGES, PTGIR, PTGS2, PTPN1, RAC3, RB1, RBL2, RBPJ, RECK, RET, RIGI, RORC, RPS6KA1, RPS6KB1, SCT, SDC2, SERPINF1, SIRT1, SIRT2,
SLC15A1, SLC19A1, SLC23A1, SLC23A2, SLC28A1, SMAD7, SMCHD1, SNAI1, SNAI2, SNCA, SOCS1, SOCS3, SOD1, SPAG9, SPI1, SRC, SREBF1, SRPK1, SRSF2, STAT1, STAT6, STC1, STXBP1, TBK1, TERT,
TFPI2, TGFB1, TLR2, TLR3, TLR4, TNF, TNFRSF25, TNFRSF9, TOP1, TP53, TP73, TRPM2, TSLP, TSPY1, TSPYL2, TXNIP, TYMP, TYRO3, U2AF2, UBE2N, UHRF1, VAMP7, VRK1, YWHAE, ZBP1,
ZBTB10, ZEB1

Set: collectively
